# left/right pattern formation

Organism: Bos taurus
Source: Gene Ontology annotations
Aspect: biological process
Evidence codes: IEA electronic annotation

The pattern specification process that results in the subdivision of the left/right axis in space to define an area or volume in which specific patterns of cell differentiation will take place or in which cells interpret a specific environment.

Genes annotated directly (2):
- DNAAF1 (dynein axonemal assembly factor 1): involved in, IEA
- MEGF8 (multiple EGF like domains 8): involved in, IEA

Further genes annotated to more specific terms (42):
- CCDC39 (coiled-coil domain 39 molecular ruler complex subunit)
- GJA1 (gap junction protein alpha 1)
- VANGL2 (VANGL planar cell polarity protein 2)
- IHH (Indian hedgehog signaling molecule)
- DVL1 (dishevelled segment polarity protein 1)
- SMO (smoothened, frizzled class receptor)
- CER1 (cerberus 1, DAN family BMP antagonist)
- FOXJ1 (forkhead box J1)
- SMAD2 (SMAD family member 2)
- FOXH1 (forkhead box H1)
- MEF2C (myocyte enhancer factor 2C)
- NEK8 (NIMA related kinase 8)
- MICAL2 (microtubule associated monooxygenase, calponin and LIM domain containing 2)
- DVL2 (dishevelled segment polarity protein 2)
- DNAI1 (dynein axonemal intermediate chain 1)
- DNAAF4 (dynein axonemal assembly factor 4)
- CFAP45 (cilia and flagella associated protein 45)
- DNAAF11 (dynein axonemal assembly factor 11)
- NOTCH2 (notch receptor 2)
- SHH (sonic hedgehog signaling molecule)
- DAW1 (dynein assembly factor with WD repeats 1)
- CCDC40 (coiled-coil domain 40 molecular ruler complex subunit)
- MESP1 (mesoderm posterior bHLH transcription factor 1)
- A0A3Q1ME67
- ACVR1 (activin A receptor type 1)
- NODAL (nodal growth differentiation factor)
- DNAAF19 (dynein axonemal assembly factor 19)
- CFAP53 (cilia and flagella associated protein 53)
- TBX20 (T-box transcription factor 20)
- ODAD4 (outer dynein arm docking complex subunit 4)
- ENKUR (enkurin, TRPC channel interacting protein)
- ENG (endoglin)
- NOTCH1 (notch receptor 1)
- GATA4 (GATA binding protein 4)
- PIERCE2 (piercer of microtubule wall 2)
- CITED2 (Cbp/p300 interacting transactivator with Glu/Asp rich carboxy-terminal domain 2)
- DLL1 (delta like canonical Notch ligand 1)
- PKD2 (polycystin 2, transient receptor potential cation channel)
- PIERCE1 (piercer of microtubule wall 1)
- NPHP3 (nephrocystin 3)
- CFAP52 (cilia and flagella associated protein 52)
- CNOT3 (CCR4-NOT transcription complex subunit 3)

Identifier: GO:0060972
Parent terms: is a regionalization
Child terms with annotated genes: determination of left/right symmetry (44); embryonic heart tube left/right pattern formation (2); left/right axis specification (4)
